# vegetative growth: normal (ethanol)

Organism: Saccharomyces cerevisiae S288C
Source: Saccharomyces Genome Database phenotype annotations

Genes whose perturbation gives this phenotype (1):
- PDC2 (Pdc2p): null, classical genetics PMID:16850348

Parent terms: is a vegetative growth: normal
